GO term: phosphopantothenate--cysteine ligase activity
Species: Xenopus laevis
Database: Gene Ontology annotations
Description: Catalysis of the reaction: CTP + (R)-4'-phosphopantothenate + L-cysteine = CMP + diphosphate + (R)-4'-phosphopantothenoyl-L-cysteine. Cysteine can be replaced by some of its derivatives.
Identifier: GO:0004632
Synonyms: phosphopantothenate-cysteine ligase activity; phosphopantothenoylcysteine synthetase activity
Parent terms: is a acid-amino acid ligase activity
Aspect: molecular function
Evidence codes: IEA electronic annotation

Genes annotated directly (1):
- ppcs.L (phosphopantothenoylcysteine synthetase L homeolog): enables, IEA
